Organism: Danio rerio
Source: Alliance of Genome Resources curated wild-type expression (part 2 of 3)
Aspect: zebrafish anatomy
Further genes annotated only to more specific terms: 1360

Genes expressed here, continued:
- fmnl3 (formin like 3): (Hatching:Long-pec, RNA in situ) PMID:23072729
- fosab: (Hatching:Long-pec, RNA in situ) PMID:36077499
- foxa (forkhead box A sequence): (Pharyngula:High-pec, RNA in situ) PMID:9683740; (Pharyngula:Prim-25, RNA in situ) PMID:9683740; 2 more
- foxa1: (Pharyngula:Prim-25, RNA in situ) PMID:9683740; (Pharyngula:Prim-25, RNA in situ); 18 more
- foxa2: (Segmentation:10-13 somites, RNA in situ) PMID:9683740; (Pharyngula:Prim-25, RNA in situ) PMID:9683740; 11 more
- foxa3: (Larval:Protruding-mouth, RNA in situ) PMID:12874115; (Larval:Protruding-mouth, RNA in situ) PMID:20961855; 49 more
- foxf1: (Pharyngula:Prim-5, RNA in situ) PMID:24101720
- foxl1: (Adult, RT-PCR) PMID:16980626
- foxo1a (forkhead box O1 a): (Hatching:Long-pec, RNA in situ) PMID:17993506
- foxo3a: (Adult, RT-PCR) PMID:20674670
- foxp1b: (Larval:Protruding-mouth, RNA in situ) PMID:17876603; (Hatching:Long-pec, RNA in situ) PMID:17876603; 3 more
- foxp3a: (Adult, RT-PCR) PMID:33309050; (Adult, RT-PCR) PMID:19961539
- foxq1a: (Adult, RT-PCR) PMID:29534099
- foxq1b: (Adult, RT-PCR) PMID:29534099
- frzb: (Segmentation:14-19 somites, RNA in situ) PMID:16504595
- fto: (Adult, western) PMID:39414090; (Adult, RT-PCR) PMID:39414090
- ftr82: (Juvenile:Days 45-89, RT-PCR) PMID:28603526; (Pharyngula:Prim-15, RNA in situ); 4 more
- ftr83: (Juvenile:Days 45-89, RT-PCR) PMID:28603526
- ftsj3: (Pharyngula:Prim-15, RNA in situ); (Hatching:Long-pec, RNA in situ); 2 more
- fus: (Larval:Day 4, RNA in situ) PMID:30165106; (Larval:Protruding-mouth, RNA in situ) PMID:30165106
- fzd5: (Segmentation:14-19 somites, RNA in situ) PMID:23349976; (Pharyngula:Prim-15, RNA in situ) PMID:23349976
- fzd8a: (Pharyngula:Prim-15, RNA in situ) PMID:23349976; (Segmentation:14-19 somites, RNA in situ) PMID:23349976; 1 more
- gal: (Adult, RT-PCR) PMID:35853004
- galr1a (galanin receptor 1a): (Adult, RT-PCR) PMID:35853004; (Hatching:Long-pec, RNA in situ) PMID:23268327; 1 more
- galr2a: (Adult, RT-PCR) PMID:35853004
- gapdh (glyceraldehyde-3-phosphate dehydrogenase): (Adult, RT-PCR) PMID:16210364
- gata4: (Hatching:Long-pec, RNA in situ) PMID:15013808; (Larval:Day 6, RNA in situ) PMID:15013808; 2 more
- gata5: (Segmentation:20-25 somites, RNA in situ); (Segmentation:14-19 somites, RNA in situ); 10 more
- gata6: (Hatching:Long-pec, RNA in situ) PMID:15963491; (Hatching:Long-pec, RNA in situ) PMID:15013808; 24 more
- gatad1: (Hatching:Long-pec, RNA in situ) PMID:28955713
- gca: (Pharyngula:High-pec, RNA in situ); (Hatching:Long-pec, RNA in situ)
- gcga: (Larval:Protruding-mouth, RNA in situ) PMID:23352790
- gclc: (Pharyngula:High-pec, RNA in situ); (Hatching:Long-pec, RNA in situ)
- gdf11: (Adult, RT-PCR) PMID:15886039
- gdf6a (growth differentiation factor 6a): (Pharyngula:High-pec, RNA in situ); (Hatching:Long-pec, RNA in situ); 6 more
- gdnfa: (Adult, western) PMID:16193278; (Pharyngula:Prim-25, RNA in situ) PMID:14660438; 3 more
- gfap: (Larval:Day 5, immunohistochemistry) PMID:10631172
- ghrhra: (Adult, RT-PCR) PMID:15713535
- ghrhrl: (Adult, RT-PCR) PMID:18757498
- ghrl: (Adult, immunohistochemistry) PMID:25260251; (Adult, RT-PCR) PMID:19027742; 1 more
- gja5a: (Adult, RT-PCR) PMID:20466054
- gldc: (Larval:Day 5, RNA in situ) PMID:30385710; (Larval:Day 4, RNA in situ) PMID:30385710; 1 more
- gli2a: (Pharyngula:Prim-5, RNA in situ) PMID:19123126; (Hatching:Long-pec, RNA in situ) PMID:19123126; 1 more
- glis2a: (Adult, RT-PCR) PMID:24069149
- glis2b: (Adult, RT-PCR) PMID:24069149
- glud1a: (Pharyngula:Prim-15, RNA in situ); (Pharyngula:Prim-25, RNA in situ); 1 more
- glud1b: (Hatching:Long-pec, RNA in situ); (Pharyngula:Prim-25, RNA in situ); 6 more
- gmps: (Pharyngula:High-pec, RNA in situ); (Hatching:Long-pec, RNA in situ)
- gnav1: (Adult, RT-PCR) PMID:19164534; (Larval:Day 5, RNA in situ) PMID:38727814; 2 more
- gne: (Larval:Days 7-13, RNA in situ) PMID:24488768; (Larval:Day 4, RNA in situ) PMID:24488768
- gnpda1: (Larval:Day 5, RNA in situ)
- gnrh2: (Adult, RT-PCR) PMID:35853004
- gnrhr3: (Adult, RT-PCR) PMID:35853004
- gnrhr4: (Adult, RT-PCR) PMID:35853004
- gon4la: (Larval:Day 5, RNA in situ) PMID:41935090; (Larval:Protruding-mouth, RNA in situ) PMID:41935090
- gpia: (Segmentation:14-19 somites, RNA in situ) PMID:19166981; (Larval:Day 5, RNA in situ); 2 more
- gpr132a: (Adult, RT-PCR) PMID:26614909
- gpr132b: (Adult, RT-PCR) PMID:26614909
- gpr173: (Adult, RT-PCR) PMID:32208925
- gpr39: (Larval:Day 5, RNA in situ); (Pharyngula:High-pec, RNA in situ); 1 more
- gpx1a: (Larval:Protruding-mouth, RNA in situ) PMID:17961207; (Hatching:Long-pec, RNA in situ); 1 more
- gpx4a: (Pharyngula:Prim-5, RNA in situ); (Segmentation:20-25 somites, RNA in situ); 1 more
- gpx4b: (Hatching:Long-pec, RNA in situ); (Pharyngula:High-pec, RNA in situ)
- grna: (Adult, RT-PCR) PMID:16277664; (Larval:Day 5, RNA in situ) PMID:16277664
- grna.1: (Adult, RT-PCR) PMID:16277664; (Larval:Day 5, RNA in situ) PMID:16277664; 1 more
- grna.2: (Adult, RT-PCR) PMID:16277664
- grnaas: (Larval:Day 5, RNA in situ) PMID:16277664
- grnb: (Adult, RT-PCR) PMID:16277664
- grwd1: (Pharyngula:Prim-25, RNA in situ); (Pharyngula:High-pec, RNA in situ); 5 more
- gstp1.2 (glutathione S-transferase pi 1.2): (Larval:Day 5, RNA in situ) PMID:36934645
- gstt1a: (Hatching:Long-pec, RNA in situ); (Pharyngula:High-pec, RNA in situ); 2 more
- gtsf1: (Pharyngula:Prim-25, RNA in situ); (Pharyngula:Prim-15, RNA in situ)
- hagh: (Larval:Day 5, RNA in situ)
- hamp: (Hatching:Long-pec, RNA in situ) PMID:19047682
- hand2 (heart and neural crest derivatives expressed 2): (Hatching:Long-pec, RNA in situ) PMID:39297504; (Hatching:Long-pec, RNA in situ); 3 more
- hcrt: (Adult, RT-PCR) PMID:35853004
- hdac8 (histone deacetylase 8): (Pharyngula:Prim-5, RNA in situ) PMID:30239720; (Adult, RT-PCR) PMID:30239720
- hdlbpa: (Pharyngula:Prim-5, RNA in situ); (Segmentation:26+ somites, RNA in situ); 5 more
- hepacama: (Adult, RT-PCR) PMID:24824219
- hif1aa: (Adult, RT-PCR) PMID:24613281
- hif1ab: (Adult, RT-PCR) PMID:24613281; (Adult, RT-PCR) PMID:16997637
- hif1al: (Adult, RT-PCR) PMID:24613281
- hif1al2: (Adult, RT-PCR) PMID:24613281
- hkdc1: (Pharyngula:Prim-15, RNA in situ); (Pharyngula:Prim-25, RNA in situ)
- hlx1: (Pharyngula:Prim-15, RNA in situ); (Pharyngula:Prim-25, RNA in situ); 2 more
- hmgb1a: (Hatching:Long-pec, RNA in situ) PMID:20804857
- hmgb2a: (Hatching:Long-pec, RNA in situ) PMID:20804857
- hmgb2b: (Hatching:Long-pec, RNA in situ) PMID:20804857
- hmgcra: (Larval:Day 5, RNA in situ) PMID:14960282
- hmgcs1: (Larval:Day 5, RNA in situ)
- hnf1ba: (Pharyngula:Prim-5, RNA in situ) PMID:11731484; (Hatching:Long-pec, RNA in situ) PMID:18635606; 4 more
- hnf4a: (Pharyngula:Prim-5, RNA in situ); (Segmentation:20-25 somites, RNA in situ); 3 more
- hnrnpa1a: (Larval:Day 4, RNA in situ) PMID:30165106
- hnrnpa1b: (Larval:Protruding-mouth, RNA in situ) PMID:30165106; (Larval:Day 4, RNA in situ) PMID:30165106
- hnrnpaba: (Larval:Protruding-mouth, RNA in situ)
- hnrnpk: (Larval:Protruding-mouth, RNA in situ)
- hoxc6a: (Pharyngula:High-pec, RNA in situ); (Hatching:Long-pec, RNA in situ)
- hoxc8a: (Pharyngula:Prim-15, RNA in situ); (Segmentation:26+ somites, RNA in situ); 5 more
- hprt1: (Adult, RT-PCR) PMID:18415940
- hs3st1: (Pharyngula:Prim-25, RNA in situ) PMID:17075882; (Hatching:Long-pec, RNA in situ) PMID:17075882
- hsd11b2: (Adult, RT-PCR) PMID:23042946
- hsd17b3: (Adult, RT-PCR) PMID:16216911
- hspa4a (heat shock protein family A (Hsp70) member 4a): (Pharyngula:Prim-5, RNA in situ) PMID:21557452; (Hatching:Long-pec, RNA in situ) PMID:21557452
- hspa4b: (Pharyngula:Prim-5, RNA in situ) PMID:21557452; (Hatching:Long-pec, RNA in situ) PMID:21557452
- hspb1: (Adult, western) PMID:19238587
- hspd1: (Pharyngula:Prim-5, RNA in situ); (Segmentation:26+ somites, RNA in situ); 1 more
- icn (ictacalcin): (Adult, RT-PCR) PMID:31546038
- icn2: (Adult, RT-PCR) PMID:31546038
- id2a: (Hatching:Long-pec, RNA in situ) PMID:39297504; (Larval:Protruding-mouth, RNA in situ) PMID:39297504
- id3: (Pharyngula:Prim-5, RNA in situ); (Segmentation:26+ somites, RNA in situ); 3 more
- idh1: (Larval:Day 5, RNA in situ); (Pharyngula:Prim-5, RNA in situ) PMID:24588364
- idh2: (Pharyngula:Prim-5, RNA in situ) PMID:24588364
- ids: (Larval:Day 5, RNA in situ) PMID:19761845; (Adult, RT-PCR) PMID:19761845; 1 more
- ifi30a: (Larval:Day 5, RNA in situ)
- ifrd2: (Hatching:Long-pec, RNA in situ); (Pharyngula:Prim-15, RNA in situ); 2 more
- igf1: (Adult, RT-PCR) PMID:11956169
- igf1ra: (Adult, RT-PCR) PMID:11956169
- igf1rb: (Adult, RT-PCR) PMID:11956169
- igf2a: (Adult, RT-PCR) PMID:11956169
- igf2b: (Adult, RT-PCR) PMID:19759899
- igfals: (Adult, RT-PCR) PMID:32828812; (Larval:Day 4, RNA in situ) PMID:32828812
- igfbp2b: (Adult, RT-PCR) PMID:19081843
- ighm: (Adult, RT-PCR) PMID:15685175
- ihha: (Hatching:Long-pec, RNA in situ) PMID:21925490; (Larval:Day 4, RNA in situ) PMID:21925490; 6 more
- ihhb: (Larval:Day 6, RNA in situ) PMID:16292774
- ik: (Larval:Protruding-mouth, RNA in situ)
- ikzf5: (Larval:Protruding-mouth, RNA in situ) PMID:23499657
- il10: (Adult, RT-PCR) PMID:16202237
- il12bb: (Adult, RT-PCR) PMID:21324528
- il23a: (Adult, RT-PCR) PMID:21324528
- il4r.1: (Adult, RT-PCR) PMID:22547699
- il4r.2: (Adult, RT-PCR) PMID:22547699
- ildr1b: (Hatching:Long-pec, RNA in situ) PMID:21255762; (Larval:Day 6, RNA in situ) PMID:21255762
- im:6910558: (Larval:Day 5, RNA in situ)
- im:7138809: (Segmentation:26+ somites, RNA in situ); (Pharyngula:Prim-5, RNA in situ); 3 more
- im:7139949: (Hatching:Long-pec, RNA in situ); (Larval:Day 5, RNA in situ); 1 more
- inf2: (Larval:Protruding-mouth, immunohistochemistry) PMID:26086034
- inka1a: (Hatching:Long-pec, RNA in situ); (Pharyngula:High-pec, RNA in situ)
- ins: (Adult, RT-PCR) PMID:35853004
- insl3: (Adult, RT-PCR) PMID:20015397
- insl5a (insulin like 5a): (Adult, RT-PCR) PMID:20015397
- insl5b: (Adult, RT-PCR) PMID:20015397
- iqgap1: (Hatching:Long-pec, RNA in situ) PMID:26286209; (Pharyngula:Prim-25, RNA in situ) PMID:26286209
- iqgap2: (Segmentation:14-19 somites, RNA in situ) PMID:26286209
- iqgap3: (Hatching:Long-pec, RNA in situ) PMID:26286209
- irf5: (Adult, RT-PCR) PMID:20637800
- irf6: (Larval:Day 4, RNA in situ) PMID:15939375; (Larval:Day 5, RNA in situ) PMID:15939375; 5 more
- irf7: (Adult, RT-PCR) PMID:20637800
- irs1: (Adult, RT-PCR) PMID:29390112
- irx3a: (Adult, RT-PCR) PMID:39414090; (Adult, western) PMID:39414090
- itgb1b: (Pharyngula:Prim-15, RNA in situ); (Pharyngula:High-pec, RNA in situ); 4 more
- itln1: (Adult, RT-PCR) PMID:19100836
- itln2: (Adult, RT-PCR) PMID:19100836
- itln3: (Adult, RT-PCR) PMID:19100836
- itln5: (Adult, RT-PCR) PMID:19100836
- itln6: (Adult, RT-PCR) PMID:19100836
- itpk1a: (Pharyngula:Prim-5, RNA in situ); (Segmentation:14-19 somites, RNA in situ); 3 more
- ivd: (Segmentation:20-25 somites, RNA in situ); (Hatching:Long-pec, RNA in situ); 3 more
- iyd: (Larval:Protruding-mouth, RNA in situ) PMID:21737742
- jag1a: (Juvenile:Days 30-44, RT-PCR) PMID:15689380; (Juvenile:Days 45-89, RT-PCR) PMID:15689380
- jag1b: (Juvenile:Days 30-44, RT-PCR) PMID:15689380; (Juvenile:Days 45-89, RT-PCR) PMID:15689380
- jag2b: (Juvenile:Days 45-89, RT-PCR) PMID:15689380; (Juvenile:Days 30-44, RT-PCR) PMID:15689380
- jam2a: (Pharyngula:High-pec, RNA in situ); (Hatching:Long-pec, RNA in situ)
- jun: (Pharyngula:High-pec, RNA in situ); (Hatching:Long-pec, RNA in situ)
- junba: (Larval:Protruding-mouth, RNA in situ) PMID:20605922; (Hatching:Long-pec, RNA in situ) PMID:20605922
- kank3 (KN motif and ankyrin repeat domains 3): (Pharyngula:Prim-5, RNA in situ) PMID:22387208
- kcnh2a (potassium voltage-gated channel subfamily H member 2a): (Adult, RT-PCR) PMID:20438705
- kcnh2b: (Adult, RT-PCR) PMID:20438705
- kcnh6a: (Adult, RT-PCR) PMID:20438705
- kdelr2a: (Hatching:Long-pec, RNA in situ); (Pharyngula:High-pec, RNA in situ)
- keap1a: (Adult, RT-PCR) PMID:18057000
- khdrbs1a: (Larval:Protruding-mouth, RNA in situ)
- kif5ba: (Larval:Day 4, RNA in situ) PMID:23684767
- kif5bb: (Larval:Day 4, RNA in situ) PMID:23684767
- kifbp: (Hatching:Long-pec, RNA in situ) PMID:20621975; (Pharyngula:Prim-5, RNA in situ) PMID:20621975
- kiss1: (Adult, RT-PCR) PMID:35853004
- kiss1ra (KISS1 receptor a): (Adult, RT-PCR) PMID:35853004
- kita: (Adult, RT-PCR) PMID:17295318
- kitb: (Adult, RT-PCR) PMID:17295318
- kitlga: (Adult, RT-PCR) PMID:17295318
- kitlgb: (Adult, RT-PCR) PMID:17295318
- klf17: (Adult, RT-PCR) PMID:35222539
- klf5a (KLF transcription factor 5a): (Larval:Protruding-mouth, RNA in situ) PMID:22609551; (Larval:Day 4, RNA in situ) PMID:22609551
- klf6a: (Larval:Day 4, RNA in situ) PMID:20430021; (Larval:Protruding-mouth, RNA in situ) PMID:20430021; 1 more
- kpnb1: (Hatching:Long-pec, RNA in situ)
- l1cama: (Larval:Protruding-mouth, RNA in situ) PMID:27902697
- lama4: (Larval:Protruding-mouth, RNA in situ) PMID:21246659
- lamb1a (laminin subunit beta 1a): (Segmentation:26+ somites, RNA in situ) PMID:12070089
- lamb2l: (Larval:Protruding-mouth, RNA in situ) PMID:21246659
- lamc1: (Segmentation:26+ somites, RNA in situ) PMID:12070089
- lasp1: (Adult, immunohistochemistry) PMID:36672776; (Adult, western) PMID:36672776
- lbh: (Adult, western) PMID:25999792
- lepa (leptin a): (Adult, RT-PCR) PMID:19293295
- lepb (leptin b): (Adult, RT-PCR) PMID:19293295
- lepr: (Adult, RT-PCR) PMID:19941865
- lgals2a: (Adult, RT-PCR) PMID:14693912
- lgals2b: (Adult, RT-PCR) PMID:14693912
- lgals3b: (Adult, RT-PCR) PMID:14693912
- lgals9l1: (Adult, RT-PCR) PMID:14693912
- lgr4: (Larval:Protruding-mouth, RNA in situ) PMID:25772472
- lhcgr: (Adult, RT-PCR) PMID:18248232
- limk1a: (Pharyngula:Prim-15, RNA in situ) PMID:17300993; (Hatching:Long-pec, RNA in situ) PMID:17300993; 1 more
- limk2: (Hatching:Long-pec, RNA in situ) PMID:17300993; (Pharyngula:Prim-15, RNA in situ) PMID:17300993
- lin28ab: (Pharyngula:Prim-15, RNA in situ); (Hatching:Long-pec, RNA in situ); 2 more
- linc.thor: (Adult, RT-PCR) PMID:29245011
- llgl2: (Pharyngula:Prim-15, RNA in situ); (Pharyngula:Prim-5, RNA in situ) PMID:15983403; 1 more
- lmo7a: (Pharyngula:Prim-5, RNA in situ) PMID:19035355
- loxl3b: (Hatching:Long-pec, RNA in situ) PMID:21244857
- lpp: (Hatching:Long-pec, RNA in situ); (Pharyngula:High-pec, RNA in situ)
- lrfn2a: (Pharyngula:High-pec, RNA in situ); (Hatching:Long-pec, RNA in situ)
- lrpprc: (Pharyngula:High-pec, RNA in situ); (Hatching:Long-pec, RNA in situ)
- lrrk2: (Adult, western) PMID:20421934; (Adult, northern) PMID:20421934; 1 more
- ltv1: (Hatching:Long-pec, RNA in situ); (Pharyngula:Prim-25, RNA in situ); 2 more
- lum: (Adult, RT-PCR) PMID:20551313
- ly86: (Adult, RT-PCR) PMID:27402697; (Adult, RT-PCR) PMID:25681741
- mab21l2: (Larval:Day 4, RNA in situ) PMID:29601828; (Larval:Protruding-mouth, RNA in situ) PMID:29601828
- malb: (Pharyngula:High-pec, RNA in situ); (Hatching:Long-pec, RNA in situ); 2 more
- maoa: (Larval:Day 5, RNA in situ)
- mapk14a: (Pharyngula:High-pec, RNA in situ) PMID:16774848
- mapk8b: (Hatching:Long-pec, RNA in situ) PMID:16774848
- matr3l1.2: (Larval:Day 4, RNA in situ) PMID:30165106
- mb: (Hatching:Long-pec, RNA in situ) PMID:19378255; (Pharyngula:Prim-5, RNA in situ) PMID:19378255
- mboat4: (Adult, RT-PCR) PMID:26226634
- mcc: (Larval:Day 5, RNA in situ) PMID:25183869
- mcf2la: (Larval:Protruding-mouth, RNA in situ) PMID:23159952
- mchr1a: (Adult, RT-PCR) PMID:35853004
- mchr2b: (Adult, RT-PCR) PMID:35853004
- mcl1a: (Adult, RT-PCR) PMID:16888646
- mcl1b: (Adult, RT-PCR) PMID:16888646
- mcm4: (Hatching:Long-pec, RNA in situ); (Pharyngula:Prim-25, RNA in situ); 2 more
- mdh1aa: (Hatching:Long-pec, RNA in situ); (Larval:Protruding-mouth, RNA in situ)
- med24: (Hatching:Long-pec, RNA in situ) PMID:16396911; (Pharyngula:Prim-5, RNA in situ) PMID:16396911; 2 more
- meis1a: (Pharyngula:High-pec, RNA in situ); (Hatching:Long-pec, RNA in situ)
- meis3: (Pharyngula:Prim-25, RNA in situ) PMID:26354419; (Pharyngula:Prim-15, RNA in situ) PMID:26354419
- melk: (Adult, RT-PCR) PMID:16024803
- meltf: (Pharyngula:High-pec, RNA in situ); (Hatching:Long-pec, RNA in situ)
- met: (Hatching:Long-pec, RNA in situ) PMID:19035351
- metap2b: (Hatching:Long-pec, RNA in situ) PMID:21937698; (Larval:Protruding-mouth, RNA in situ) PMID:21937698
- mfn2: (Larval:Day 4, RNA in situ) PMID:20951042
- mgaa: (Pharyngula:Prim-5, RNA in situ) PMID:30324105; (Pharyngula:High-pec, RNA in situ) PMID:30324105; 3 more
- mgat5: (Larval:Day 5, RNA in situ) PMID:27795824
- mgme1: (Pharyngula:Prim-5, RNA in situ); (Pharyngula:Prim-25, RNA in situ); 3 more
- mgst3a: (Larval:Day 5, RNA in situ)
- mibp2: (Pharyngula:Prim-25, RNA in situ); (Pharyngula:Prim-15, RNA in situ)
- mid1ip1b: (Pharyngula:Prim-25, RNA in situ) PMID:30174135; (Hatching:Long-pec, RNA in situ) PMID:30174135; 4 more
- mid1ip1l: (Larval:Day 5, RNA in situ)
- mif (macrophage migration inhibitory factor): (Larval:Protruding-mouth, RNA in situ) PMID:18068224
- mir145: (Larval:Day 4, RNA in situ) PMID:22609551; (Larval:Day 4, RNA in situ) PMID:19805048
- mir194a: (Larval:Day 5, RNA in situ) PMID:15919954
- mir215: (Larval:Day 5, RNA in situ) PMID:15919954
- mix23: (Hatching:Long-pec, RNA in situ); (Pharyngula:High-pec, RNA in situ)
- mmp14a: (Larval:Protruding-mouth, RNA in situ) PMID:15866162
- mmp2: (Larval:Protruding-mouth, RNA in situ) PMID:15866162
- mmrn2a: (Pharyngula:Prim-5, RNA in situ) PMID:18095348
- mpc1: (Larval:Protruding-mouth, RNA in situ) PMID:28397687; (Larval:Day 4, RNA in situ) PMID:28397687
- mpc2b: (Larval:Day 4, RNA in situ) PMID:28397687; (Larval:Protruding-mouth, RNA in situ) PMID:28397687
- mpzl2b: (Pharyngula:Prim-25, RNA in situ); (Hatching:Long-pec, RNA in situ); 2 more
- mrpl12: (Pharyngula:Prim-25, RNA in situ); (Hatching:Long-pec, RNA in situ); 2 more
- mrps35: (Pharyngula:Prim-25, RNA in situ); (Pharyngula:High-pec, RNA in situ); 2 more
- mst1: (Hatching:Long-pec, RNA in situ); (Pharyngula:Prim-5, RNA in situ); 3 more
- mstnb: (Adult, RT-PCR) PMID:15886039
- mt-nd2 (NADH dehydrogenase 2, mitochondrial): (Pharyngula:High-pec, RNA in situ); (Hatching:Long-pec, RNA in situ)
- mt2 (metallothionein 2): (Adult, RT-PCR) PMID:18987288
- mtf1: (Adult, RT-PCR) PMID:24751692
- mthfd1b: (Pharyngula:High-pec, RNA in situ); (Pharyngula:Prim-15, RNA in situ); 2 more
- mtor: (Hatching:Long-pec, RNA in situ) PMID:17222402; (Pharyngula:Prim-15, RNA in situ) PMID:17222402
- mtr: (Pharyngula:Prim-25, RNA in situ); (Pharyngula:Prim-15, RNA in situ); 2 more
- mttp: (Hatching:Long-pec, RNA in situ) PMID:15614773; (Larval:Days 14-20, RNA in situ) PMID:15614773; 4 more
- muc2.1: (Adult, RNA in situ) PMID:25323747
- mustn1a: (Larval:Day 5, RNA in situ) PMID:27565701
- mvp: (Hatching:Long-pec, RNA in situ); (Pharyngula:High-pec, RNA in situ); 2 more
- myb: (Pharyngula:Prim-5, RNA in situ) PMID:9630750
- mybbp1a: (Pharyngula:Prim-25, RNA in situ); (Pharyngula:Prim-15, RNA in situ); 2 more
- myd88: (Larval:Protruding-mouth, RNA in situ) PMID:19218482
- myh10: (Hatching:Pec-fin, RNA in situ) PMID:17474123; (Hatching:Long-pec, RNA in situ) PMID:17474123; 2 more
- myh11a: (Larval:Day 5, immunohistochemistry) PMID:15866162; (Larval:Day 4, RNA in situ) PMID:15866162; 5 more
- mylka: (Larval:Day 4, RNA in situ) PMID:20002541; (Larval:Day 5, RNA in situ) PMID:20002541; 1 more
- myo1ca: (Larval:Protruding-mouth, RNA in situ) PMID:23715127
- myo1cb: (Larval:Protruding-mouth, immunohistochemistry) PMID:23715127
- nansa: (Segmentation:20-25 somites, RNA in situ); (Segmentation:26+ somites, RNA in situ); 1 more
- nap1l1: (Larval:Protruding-mouth, RNA in situ); (Pharyngula:Prim-25, RNA in situ); 3 more
- naprt: (Pharyngula:High-pec, RNA in situ); (Hatching:Long-pec, RNA in situ)
- nav3: (Hatching:Long-pec, RNA in situ); (Pharyngula:Prim-5, RNA in situ); 6 more
- ncoa4 (nuclear receptor coactivator 4): (Larval:Day 5, RNA in situ)
- ndufa10: (Pharyngula:High-pec, RNA in situ); (Hatching:Long-pec, RNA in situ)
- ndufv2: (Hatching:Long-pec, RNA in situ); (Pharyngula:High-pec, RNA in situ)
- neu3.1: (Larval:Day 4, RNA in situ) PMID:17708749; (Hatching:Long-pec, RNA in situ) PMID:17708749
- neurog3: (Larval:Protruding-mouth, RNA in situ) PMID:23835295
- nfe2l2a: (Adult, RT-PCR) PMID:22174413
- nfe2l2b: (Adult, RT-PCR) PMID:22174413
- nherf1a: (Segmentation:26+ somites, RNA in situ); (Pharyngula:Prim-5, RNA in situ); 3 more
- nhp2: (Pharyngula:High-pec, RNA in situ); (Hatching:Long-pec, RNA in situ)
- nid2a: (Pharyngula:Prim-25, RNA in situ); (Segmentation:26+ somites, RNA in situ); 3 more
- nipsnap3a: (Segmentation:26+ somites, RNA in situ); (Pharyngula:Prim-5, RNA in situ); 1 more
- nkx2-3: (Hatching:Long-pec, RNA in situ) PMID:18729230
- nkx2-5: (Pharyngula:High-pec, RNA in situ); (Hatching:Long-pec, RNA in situ)
- nme2a: (Adult, RT-PCR) PMID:19852809
- nme2b.1 (NME/NM23 nucleoside diphosphate kinase 2b, tandem duplicate 1): (Adult, RT-PCR) PMID:19852809
- nme2b.2: (Adult, RT-PCR) PMID:19852809
- nme3: (Adult, RT-PCR) PMID:19852809
- nme7: (Adult, RT-PCR) PMID:19852809
- nmu: (Adult, RT-PCR) PMID:35853004
- nod1: (Larval:Day 4, RNA in situ) PMID:21729873
- nod2: (Larval:Day 5, RNA in situ) PMID:21729873
- nol4lb: (Pharyngula:Prim-15, RNA in situ) PMID:26934290; (Pharyngula:Prim-5, RNA in situ) PMID:26934290; 1 more
- nolc1: (Larval:Day 5, RNA in situ) PMID:22295061
- nop14: (Pharyngula:Prim-15, RNA in situ); (Pharyngula:Prim-25, RNA in situ)
- nop2: (Hatching:Long-pec, RNA in situ); (Pharyngula:High-pec, RNA in situ)
- nop58: (Pharyngula:Prim-25, RNA in situ); (Pharyngula:Prim-15, RNA in situ)
- nos2a: (Adult, RT-PCR) PMID:19501636; (Larval:Day 4, RNA in situ) PMID:19501636
- nos2b: (Adult, RT-PCR) PMID:19501636
- notch1a (notch receptor 1a): (Juvenile:Days 45-89, RT-PCR) PMID:15689380; (Juvenile:Days 30-44, RT-PCR) PMID:15689380
- notch1b: (Juvenile:Days 45-89, RT-PCR) PMID:15689380; (Juvenile:Days 30-44, RT-PCR) PMID:15689380
- notch2: (Juvenile:Days 45-89, RT-PCR) PMID:15689380; (Juvenile:Days 30-44, RT-PCR) PMID:15689380
- notch3: (Juvenile:Days 45-89, RT-PCR) PMID:15689380; (Juvenile:Days 30-44, RT-PCR) PMID:15689380
- npl: (Larval:Day 5, RNA in situ)
- npm1a: (Pharyngula:High-pec, RNA in situ); (Pharyngula:Prim-25, RNA in situ); 2 more
- npnta: (Pharyngula:Prim-5, RNA in situ) PMID:21937601
- npy: (Adult, RT-PCR) PMID:23508731
- npy2r: (Adult, RT-PCR) PMID:23508731
- npy4r: (Adult, RT-PCR) PMID:23508731
- npy7r: (Adult, RT-PCR) PMID:23508731
- npy8ar: (Adult, RT-PCR) PMID:23508731
- npy8br (neuropeptide Y receptor Y8b): (Adult, RT-PCR) PMID:23508731
- nr1h3: (Adult, RT-PCR) PMID:18297735
- nr2f6b: (Pharyngula:Prim-25, RNA in situ); (Pharyngula:Prim-5, RNA in situ); 3 more
- nr3c1: (Larval:Day 5, RNA in situ) PMID:24796658; (Larval:Day 6, RNA in situ) PMID:24796658
- nr5a2: (Pharyngula:Prim-5, RNA in situ) PMID:14517294
- nr5a5: (Adult, RT-PCR) PMID:15725073
- nrg1 (neuregulin 1): (Hatching:Pec-fin, RNA in situ) PMID:28190554
- nrp2b: (Segmentation:20-25 somites, RNA in situ); (Segmentation:26+ somites, RNA in situ); 1 more
- nsd2: (Larval:Protruding-mouth, RNA in situ) PMID:28654864; (Larval:Day 4, RNA in situ) PMID:28654864
- ntrk2b: (Adult, immunohistochemistry) PMID:26617157
- nucb2a: (Adult, RT-PCR) PMID:35853004; (Adult, RT-PCR) PMID:25260251
- nucb2b: (Adult, RT-PCR) PMID:25260251
- oclnb: (Adult, RT-PCR) PMID:20553723
- ocrl: (Larval:Day 5, RNA in situ) PMID:31811534
- onecut1: (Larval:Day 5, RNA in situ) PMID:15385156
- opn1lw1: (Adult, expression assay) PMID:26450929
- opn1mw3 (opsin 1 (cone pigments), medium-wave-sensitive, 3): (Adult, expression assay) PMID:26450929
- opn1mw4 (opsin 1 (cone pigments), medium-wave-sensitive, 4): (Adult, expression assay) PMID:26450929
- opn1sw1: (Adult, expression assay) PMID:26450929
- opn3: (Adult, expression assay) PMID:26450929
- opn7a: (Adult, expression assay) PMID:26450929
- opn8a: (Adult, expression assay) PMID:26450929
- osr1: (Hatching:Long-pec, RNA in situ) PMID:18787069
- osr2: (Pharyngula:Prim-5, RNA in situ) PMID:17011543
- otos (otospiralin): (Larval:Day 4, RNA in situ) PMID:31838648; (Larval:Day 5, RNA in situ) PMID:31838648; 1 more
- otos2: (Larval:Day 5, RNA in situ) PMID:31838648; (Larval:Protruding-mouth, RNA in situ) PMID:31838648; 1 more
- ovol1a: (Pharyngula:High-pec, RNA in situ); (Pharyngula:Prim-25, RNA in situ); 2 more

Structure: gut
The alimentary or digestive tract, and associated organs.
Identifier: ZFA:0000112
Synonyms: alimentary canal; enteric tract; gut tube
Parent terms: is a anatomical entity; is a anatomical group; part of digestive system
Child terms with annotated genes: proctodeum (49); esophagus (45); enteric nervous system (27); stomodeum (16); enteric musculature (6); intestine (1537); gut epithelium (100); presumptive swim bladder (7); cloaca (159); gut endothelial cell (3); gut absorptive cell (3)
